Disease: neurodevelopmental disorder with thin corpus callosum, hypotonia, and absent language
Species: Saccharomyces cerevisiae S288C
Database: Alliance of Genome Resources disease annotations
Description: An autosomal recessive intellectual developmental disorder characterized by microcephaly, thinning of the corpus callosum, intellectual disability, hypotonia, and spasticity that has material basis in homozygous or compound heterozygous mutation in the EEF1D gene on chromosome 8q24.
Identifier: DOID:0070819
Synonyms: NEDTCHAL
Parent terms: is a autosomal recessive intellectual developmental disorder; is a Muscle Hypotonia; is a language disorder
Evidence codes: IEA electronic annotation

Associated genes (1):
- EFB1 (translation elongation factor 1 subunit beta): implicated via orthology, IEA based on EEF1D (Hsa)
